Organism: Danio rerio
Source: Alliance of Genome Resources disease annotations
Evidence codes: IEA electronic annotation

Associated genes (1):
- vars1 (valyl-tRNA synthetase 1): implicated via orthology, IEA based on VARS1 (Hsa)

Disease: neurodevelopmental disorder with microcephaly, seizures, and cortical atrophy
An autosomal recessive intellectual developmental disorder characterized by severe global developmental delay with poor motor and intellectual function apparent soon after birth; postnatal progressive microcephaly; and early-onset, frequent, and often intractable seizures that has material basis in homozygous or compound heterozygous mutation in the VARS1 gene on chromosome 6p21.
Identifier: DOID:0070755
Synonyms: NDMSCA; VARS1-related condition
Parent terms: is a autosomal recessive intellectual developmental disorder
